Organism: Mus musculus
Source: MSigDB 2026.2.Mm, Mammalian Phenotype Ontology

Members (10):
Card11, Foxp3, Gnai2, Il13ra1, Il5, Irf1, Nlrp3, Stat6, Trp53, Zfp35

Gene list: MP_ABNORMAL_INTERLEUKIN_5_LEVEL
anomaly in the amount of a cytokine that promotes differentiation and activation of eosinophils; it also triggers activated B-cells to differentiate into immunoglobulin-secreting cells
Exact source: MP:0014849
